GO term: positive regulation of macrophage chemotaxis
Species: Xenopus tropicalis
Database: Gene Ontology annotations
Description: Any process that increases the rate, frequency or extent of macrophage chemotaxis. Macrophage chemotaxis is the movement of a macrophage in response to an external stimulus.
Identifier: GO:0010759
Parent terms: is a positive regulation of leukocyte chemotaxis; is a regulation of macrophage chemotaxis; is a regulation of granulocyte chemotaxis; is a positive regulation of macrophage migration
Regulates: positively regulates macrophage chemotaxis
Aspect: biological process
Evidence codes: IBA biological aspect of ancestor

Genes annotated directly (2):
- cmklr1 (chemerin chemokine-like receptor 1): involved in, IBA
- akirin1 (akirin 1): involved in, IBA
